Organism: Schizosaccharomyces pombe
Source: PomBase single-locus phenotype annotations

Genes whose perturbation gives this phenotype (1):
- trr1 (thioredoxin reductase Trr1): trr1+ (wild_type, Overexpression, Enzyme assay data) PMID:15135546

Phenotype: increased thioredoxin-disulfide reductase activity
A molecular function phenotype in which the observed rate of thioredoxin-disulfide reductase activity is increased.
Identifier: FYPO:0004036
Parent terms: is a increased catalytic activity; is a abnormal thioredoxin-disulfide reductase activity
